Aberrant right subclavian artery
Homo sapiens, Human Phenotype Ontology gene annotations

Abnormal origin of the right subclavian artery from the descending aorta. The right subclavian artery normally arises from the brachiocephalic trunk, which divides into the right common carotid artery and right subclavian artery.

Identifier: HP:0031632
Synonyms: Aberrant right subclavian artery syndrome; Anomalous origin of right subclavian artery; Anomalous origin of the right subclavian artery from the descending aorta; Anomalous right subclavian artery; Arteria lusoria; Lusorian artery
Parent terms: is a Abnormal subclavian artery morphology

Genes with this phenotype in their diseases (7):
- DDX6 (DEAD-box helicase 6): intellectual developmental disorder with impaired language and dysmorphic facies (OMIM:618653, 1/3)
- DMRT2 (doublesex and mab-3 related transcription factor 2): spondylocostal dysostosis 7 (OMIM:621523, 1/1)
- KNSTRN (kinetochore localized astrin (SPAG5) binding protein): Combined immunodeficiency with facio-oculo-skeletal anomalies (ORPHA:221139, frequent)
- PIK3CD (phosphatidylinositol-4,5-bisphosphate 3-kinase catalytic subunit delta): Combined immunodeficiency with facio-oculo-skeletal anomalies (ORPHA:221139, frequent)
- PLD1 (phospholipase D1): cardiac valvular defect, developmental (OMIM:212093)
- PLXND1 (plexin D1): Common arterial trunk (ORPHA:3384, occasional); congenital heart defects, multiple types, 9 (OMIM:620294, 1/4)
- SRSF1 (serine and arginine rich splicing factor 1): neurodevelopmental disorder with dysmorphic facies and behavioral abnormalities (OMIM:620489, 1/1)
